Phenotype: decreased cell migration in hyoid crest
Species: Xenopus laevis
Database: Xenbase phenotype annotations
Description: A decreased occurrence of cell migration in hyoid crest.
Identifier: XPO:0133384

Genes whose perturbation gives this phenotype (5):
- cdh11.L (cadherin 11 L homeolog): morpholino injection PMID:32366678
- cdh11.S (cadherin 11 S homeolog): morpholino injection PMID:32366678
- hmgn1.L (high mobility group nucleosome binding domain 1 L homeolog): morpholino injection PMID:34478234
- hmgn1.S (high mobility group nucleosome binding domain 1 S homeolog): morpholino injection PMID:34478234
- trio.L (trio Rho guanine nucleotide exchange factor L homeolog): morpholino injection PMID:32366678
